# Neuropil Threads

Organism: Homo sapiens
Source: Harmonizome dataset DisGeNET Gene-Disease Associations
Set type: disease
Association: gene-disease associations curated from genetic association studies
Measurement: genetic association by data aggregation from genome-wide association and other genetic association studies

Genes (13):
DSTN, GSN, RMDN3, ACTB, RMDN1, RMDN2, MAP2, MAPT, APP, CASP6, TARDBP, UBB, SYBU

Link: https://www.disgenet.org/browser/0/1/0/C0521175
